Organism: Homo sapiens
Source: miEAA, GO Annotations indirect mature

microRNAs (108):
hsa-miR-103a-3p, hsa-miR-10a-5p, hsa-miR-10b-5p, hsa-miR-1179, hsa-miR-124-3p, hsa-miR-1260b, hsa-miR-1264, hsa-miR-127-3p, hsa-miR-1343-5p, hsa-miR-146a-5p, hsa-miR-146b-5p, hsa-miR-148b-3p, hsa-miR-192-5p, hsa-miR-199a-3p, hsa-miR-199b-3p, hsa-miR-206, hsa-miR-214-5p, hsa-miR-215-5p, hsa-miR-218-5p, hsa-miR-222-5p, hsa-miR-223-5p, hsa-miR-26b-5p, hsa-miR-27a-3p, hsa-miR-27a-5p, hsa-miR-298,
hsa-miR-3065-5p, hsa-miR-31-3p, hsa-miR-3121-3p, hsa-miR-3129-5p, hsa-miR-3150a-3p, hsa-miR-3158-5p, hsa-miR-3175, hsa-miR-328-3p, hsa-miR-335-3p, hsa-miR-335-5p, hsa-miR-378a-3p, hsa-miR-3973, hsa-miR-4292, hsa-miR-4310, hsa-miR-4418, hsa-miR-4667-5p, hsa-miR-4672, hsa-miR-4700-5p, hsa-miR-4728-3p, hsa-miR-4761-3p, hsa-miR-4789-5p, hsa-miR-495-3p, hsa-miR-504-5p, hsa-miR-509-3-5p, hsa-miR-509-5p,
hsa-miR-548a-5p, hsa-miR-548aa, hsa-miR-548ab, hsa-miR-548ac, hsa-miR-548ad-5p, hsa-miR-548ae-5p, hsa-miR-548ak, hsa-miR-548am-5p, hsa-miR-548ap-3p, hsa-miR-548ap-5p, hsa-miR-548aq-5p, hsa-miR-548ar-5p, hsa-miR-548as-5p, hsa-miR-548au-5p, hsa-miR-548ay-5p, hsa-miR-548az-5p, hsa-miR-548b-5p, hsa-miR-548bb-3p, hsa-miR-548bb-5p, hsa-miR-548c-5p, hsa-miR-548d-3p, hsa-miR-548d-5p, hsa-miR-548h-3p, hsa-miR-548h-5p, hsa-miR-548i,
hsa-miR-548j-5p, hsa-miR-548n, hsa-miR-548o-5p, hsa-miR-548t-3p, hsa-miR-548t-5p, hsa-miR-548w, hsa-miR-548y, hsa-miR-548z, hsa-miR-559, hsa-miR-5681a, hsa-miR-5688, hsa-miR-5692a, hsa-miR-574-5p, hsa-miR-581, hsa-miR-582-3p, hsa-miR-6514-3p, hsa-miR-675-3p, hsa-miR-6763-5p, hsa-miR-6768-5p, hsa-miR-6791-5p, hsa-miR-6811-3p, hsa-miR-6825-5p, hsa-miR-6852-5p, hsa-miR-6867-5p, hsa-miR-6878-5p,
hsa-miR-7153-5p, hsa-miR-7157-5p, hsa-miR-744-5p, hsa-miR-8075, hsa-miR-8089, hsa-miR-9-5p, hsa-miR-936, hsa-miR-939-5p

microRNA set: negative regulation of B cell differentiation (GO:0045578)
